Organism: Candida dubliniensis CD36
Source: Gene Ontology annotations
Aspect: biological process
Evidence codes: IEA electronic annotation

Genes annotated directly (2):
- PXP2 (Pxp2p): acts upstream of or within, IEA
- POX1 (Pox1p): acts upstream of or within, IEA

GO term: fatty acid beta-oxidation
A fatty acid oxidation process that results in the complete oxidation of a long-chain fatty acid. Fatty acid beta-oxidation begins with the addition of coenzyme A to a fatty acid, and occurs by successive cycles of reactions during each of which the fatty acid is shortened by a two-carbon fragment removed as acetyl coenzyme A; the cycle continues until only two or three carbons remain (as acetyl-CoA or propionyl-CoA respectively).
Identifier: GO:0006635
Parent terms: is a fatty acid catabolic process; is a fatty acid oxidation
